microRNA set: GUAGGAA
Species: Homo sapiens
Database: miEAA, miRBase Seed family mature

microRNAs (1):
hsa-miR-8065
